GO term: histone H4R3 methyltransferase activity
Species: Mus musculus
Database: Gene Ontology annotations
Description: Catalysis of the reaction: S-adenosyl-L-methionine + (histone H4)-arginine (position 3) = S-adenosyl-L-homocysteine + (histone H4)-N-methyl-arginine (position 3). This reaction is the addition of a methyl group to the arginine residue at position 3 of histone H4, producing histone H4R3me.
Identifier: GO:0044020
Synonyms: histone H4KR3 methylation; histone H4R3 arginine methylase activity; histone methylase activity (H4-R3 specific); histone methyltransferase activity (H4-R3 specific); histone-arginine N-methyltransferase activity (H4-R3 specific)
Parent terms: is a protein-arginine N-methyltransferase activity; is a histone H4 methyltransferase activity
Aspect: molecular function
Evidence codes: IDA direct assay; IEA electronic annotation; IMP mutant phenotype; ISO sequence orthology; ISS sequence or structural similarity

Genes annotated directly (5):
- Prmt1 (protein arginine N-methyltransferase 1): enables, ISS; ISO
- Prmt3 (protein arginine N-methyltransferase 3): enables, IEA; ISO
- Prmt5 (protein arginine N-methyltransferase 5): enables, IDA PMID:16699504; IMP PMID:23133559; ISS; IEA; 1 more
- Prmt6 (protein arginine N-methyltransferase 6): enables, ISS; IEA; ISO
- Prmt7 (protein arginine N-methyltransferase 7): enables, IDA PMID:17048991
